Organism: Homo sapiens
Source: Gene Ontology annotations
Aspect: biological process
Evidence codes: IDA direct assay; IEA electronic annotation; ISS sequence or structural similarity

Genes annotated directly (7):
- CXCL8 (C-X-C motif chemokine ligand 8): involved in, IDA PMID:19912257
- CXCL2 (C-X-C motif chemokine ligand 2): involved in, IDA PMID:19912257
- IL10 (interleukin 10): involved in, IDA in interaction with taxon 1773 PMID:17449476
- CD24 (CD24 molecule): involved in, IEA; ISS PMID:15493995
- CD14 (CD14 molecule): involved in, IEA
- TNFAIP3 (TNF alpha induced protein 3): involved in, IDA PMID:19912257; IEA
- GPR31 (G protein-coupled receptor 31): involved in, ISS; IEA

Further genes annotated to more specific terms (287):
GSTP1 TAC1 SLC22A4 CACTIN FMO1 SLPI CARD16 UPF1 PABPN1 MAPKAPK3 GSK3B NR4A1 CXCL6 DEFB124 NQO1 NOS2 GIT1 NOTCH1 CD68 SRR IL23R IL36RN S100A8 CCL27 AKAP8
MIR105-1 PRPF8 IL1A FBXO3 FASLG PCK2 MIR223 TNFSF4 ADAMTS13 FER MYD88 CASP7 NFKB1 MIR20A IL18RAP LILRB1 CDC73 TIRAP GNRH1 LBP RARA XIAP XBP1 TRIM6 HMGCS2
GCH1 PPARD TNIP1 GHSR SCARB1 S100A7 SELP CXCL13 ACOD1 IRAK2 IRF5 CNR2 GBP3 IL36A SPI1 TNFRSF1B IRAK1 BDKRB1 FOXP3 PLSCR3 MIR433 OPRK1 HSP90AA1 SMAD6 MIR146A
FGF10 LCN2 C4B CHMP5 CSF2 AHR PDCD4 CXCL9 LIAS IL36G EDN1 NFKBIL1 NOS3 ALPL MIR19A CASP3 HAVCR2 NOCT SNCA CLDN1 LGALS9 ADAM17 MAPK14 VCAM1 SOD2
CXCL5 LYN EFNB2 MIR342 MIR142 FZD5 CPS1 E2F1 PLAA PAF1 KMO ZFP36 IL18R1 SLC7A5 AKAP12 FOXP1 PLCG2 TAB2 CYRIB SCGB1A1 NFKBIB TRIM41 MIR224 CDK19 CSF3
PF4V1 MIR187 IFNAR1 CSF2RB CAPN2 DIO2 CX3CR1 TNFRSF11A MMP9 CCR7 MIR19B1 HPGD JAK2 MTDH SELE RELA INAVA RPS6KA3 CD200 IL10RA FGFR2 MIR140 TLR1 CYP1A1 LY96
ERBIN MMP8 BPI ARID5A CITED1 CTR9 IL18 CYP27B1 TBXA2R TLR10 IL6 TLR4 PTAFR IL12A IL38 SLC11A1 CD36 MIR766 NUGGC TLR6 SELENOS NFKBIZ IL13 PPBP MIR128-1
IRGM MAPK8 NLRP3 HMGB2 CASP1 LILRB2 PELI1 CTSG CASP8 OTUD5 TICAM1 EPO TRAF6 SERPINE1 HDAC5 VIM CAMP IL1B LOXL1 PLSCR4 PPM1E MMP3 GFI1 DAB2IP TICAM2
CCL28 IL18BP GBP5 TNFRSF1A ALAD CASP9 F2R CD6 PALM3 SSC5D GBP2 NOD2 STAP1 MGST2 TNF FOS JUND MAPKAPK2 SBNO2 IL24 ATP4B MAP2K3 ASS1 HCK CCR5
FCAR PTPN22 IL37 IRAK3 ADAM9 HADHB PF4 NR1I2 BTK CCL2 DEFB131A TRIB1 ZC3H12A RAC1 MALT1 EDNRB HNRNPA0 GSK3A CD180 CEBPE MPO IL36B WNT5A NOS1 TSPO
TREM2 ABCC8 TLR9 PRKCE ABCA1 B2M TNIP3 IRAK4 LTA CEBPB PENK ANKRD1 PRDX3 MIR17 HMGB1 AXL SHPK TLR2 NR1H3 PDE4B LDOC1 NR1D1 PYCARD CARD17P RHOA
NLRP7 EPHB2 GATA1 NFKB2 MIR21 BCL10 TNIP2 NR1H4 CXCL10 S100A14 MEF2C REN

GO term: response to molecule of bacterial origin
Any process that results in a change in state or activity of an organism (in terms of movement, secretion, enzyme production, gene expression, etc.) as a result of a stimulus by molecules of bacterial origin such as peptides derived from bacterial flagellin.
Identifier: GO:0002237
Synonyms: response to bacteria associated molecule; response to bacterial associated molecule; response to bacterium associated molecule
Parent terms: is a response to external biotic stimulus; part of response to bacterium
Child terms with annotated genes: detection of molecule of bacterial origin (13); response to bacterial lipoprotein (11); response to peptidoglycan (9); response to lipopolysaccharide (276); response to lipoteichoic acid (8); cellular response to molecule of bacterial origin (197)
